microRNA set: cerebellar granular layer development
Species: Homo sapiens
Database: miEAA, miRPathDB GO Biological process mature

microRNAs (1):
hsa-miR-448
